Synaptic term: extrinsic component of presynaptic membrane
Species: Homo sapiens
Database: SynGO
GO term: GO:0098888

Annotated genes (5):
- SNAP25 (synaptosome associated protein 25): PMID 15983999 (cultneuron, em, antibody)
- CTNNA2 (catenin alpha 2): PMID 8909549 (intacttissue, em, ip, antibody)
- STXBP1 (syntaxin binding protein 1): PMID 24590174 (cultneuron, confocal, generic, knockout)
- STXBP5 (syntaxin binding protein 5): PMID 9620695 (intacttissue, em, wb, generic, antibody)
- CYTH1 (cytohesin 1): PMID 9927699 (cultneuron, nonneuron, confocal, overexpression)
